PC(14:1(9Z)/20:2(11Z,14Z))
Homo sapiens, Harmonizome dataset HMDB Metabolites of Enzymes

Link: http://www.hmdb.ca/metabolites/HMDB07913
Set type: metabolite
Association: protein-metabolite associations by manual literature curation
Measurement: association by literature curation

Genes (77):
- ABCB4 (ATP binding cassette subfamily B member 4)
- APOA5 (apolipoprotein A5)
- ARFGAP1 (ARF GTPase activating protein 1)
- ATP10A (ATPase phospholipid transporting 10A (putative))
- ATP10B (ATPase phospholipid transporting 10B (putative))
- ATP10D (ATPase phospholipid transporting 10D (putative))
- ATP11A (ATPase phospholipid transporting 11A)
- ATP11B (ATPase phospholipid transporting 11B (putative))
- ATP11C (ATPase phospholipid transporting 11C (ATP11C blood group))
- ATP8A1 (ATPase phospholipid transporting 8A1)
- ATP8A2 (ATPase phospholipid transporting 8A2)
- ATP8B1 (ATPase phospholipid transporting 8B1)
- ATP8B2 (ATPase phospholipid transporting 8B2)
- ATP8B3 (ATPase phospholipid transporting 8B3)
- ATP8B4 (ATPase phospholipid transporting 8B4 (putative))
- ATP9A (ATPase phospholipid transporting 9A)
- BDH1 (3-hydroxybutyrate dehydrogenase 1)
- CEPT1 (choline/ethanolamine phosphotransferase 1)
- CHKA (choline kinase alpha)
- CHPT1 (choline phosphotransferase 1)
- CLC (Charcot-Leyden crystal galectin)
- LCAT (lecithin-cholesterol acyltransferase)
- LPCAT1 (lysophosphatidylcholine acyltransferase 1)
- LPCAT2 (lysophosphatidylcholine acyltransferase 2)
- LPCAT3 (lysophosphatidylcholine acyltransferase 3)
- LRAT (lecithin retinol acyltransferase)
- LYPLA1 (lysophospholipase 1)
- LYPLA2 (lysophospholipase 2)
- MOGAT2 (monoacylglycerol O-acyltransferase 2)
- PCTP (phosphatidylcholine transfer protein)
- PCYT1A (phosphate cytidylyltransferase 1A, choline)
- PCYT1B (phosphate cytidylyltransferase 1B, choline)
- PEBP1 (phosphatidylethanolamine binding protein 1)
- PEBP4 (phosphatidylethanolamine binding protein 4)
- PEMT (phosphatidylethanolamine N-methyltransferase)
- PITPNA (phosphatidylinositol transfer protein alpha)
- PITPNB (phosphatidylinositol transfer protein beta)
- PITPNM1 (phosphatidylinositol transfer protein membrane associated 1)
- PITPNM2 (phosphatidylinositol transfer protein membrane associated 2)
- PITPNM3 (PITPNM family member 3)
- PLA2G10 (phospholipase A2 group X)
- PLA2G12A (phospholipase A2 group XIIA)
- PLA2G12B (phospholipase A2 group XIIB)
- PLA2G15 (phospholipase A2 group XV)
- PLA2G1B (phospholipase A2 group IB)
- PLA2G2A (phospholipase A2 group IIA)
- PLA2G2C (phospholipase A2 group IIC)
- PLA2G2D (phospholipase A2 group IID)
- PLA2G2E (phospholipase A2 group IIE)
- PLA2G2F (phospholipase A2 group IIF)
- PLA2G3 (phospholipase A2 group III)
- PLA2G4A (phospholipase A2 group IVA)
- PLA2G4B (phospholipase A2 group IVB)
- PLA2G4C (phospholipase A2 group IVC)
- PLA2G4D (phospholipase A2 group IVD)
- PLA2G4E (phospholipase A2 group IVE)
- PLA2G4F (phospholipase A2 group IVF)
- PLA2G5 (phospholipase A2 group V)
- PLA2G6 (phospholipase A2 group VI)
- PLB1 (phospholipase B1)
- PLCD3 (phospholipase C delta 3)
- PLD1 (phospholipase D1)
- PLD2 (phospholipase D2)
- PLD3 (phospholipase D family member 3)
- PLD4 (phospholipase D family member 4)
- PLD6 (phospholipase D family member 6)
- PLSCR1 (phospholipid scramblase 1)
- PLSCR2 (phospholipid scramblase 2)
- PLSCR3 (phospholipid scramblase 3)
- PLSCR4 (phospholipid scramblase 4)
- PLSCR5 (phospholipid scramblase family member 5)
- PLTP (phospholipid transfer protein)
- PNPLA6 (patatin like domain 6, lysophospholipase)
- PTDSS1 (phosphatidylserine synthase 1)
- SCGB1A1 (secretoglobin family 1A member 1)
- SGMS1 (sphingomyelin synthase 1)
- SGMS2 (sphingomyelin synthase 2)
